# metalloexopeptidase activity

Organism: Gallus gallus
Source: Gene Ontology annotations
Aspect: molecular function
Evidence codes: IEA electronic annotation

Catalysis of the hydrolysis of a peptide bond not more than three residues from the N- or C-terminus of a polypeptide chain by a mechanism in which water acts as a nucleophile, one or two metal ions hold the water molecule in place, and charged amino acid side chains are ligands for the metal ions.

Genes annotated directly (2):
- ERMP1 (endoplasmic reticulum metallopeptidase 1): enables, IEA
- ERAP1 (endoplasmic reticulum aminopeptidase 1): enables, IEA

Further genes annotated to more specific terms (56):
A0A8V0Y8C6 A0A8V0Y8W1 A0A8V0YKJ6 A0A8V1AEI1 ACE ADAM10 ADAM17 AGBL1 AGBL2 AGBL3 AGBL5 AGTPBP1 ANPEP CNDP1 CNDP2 CPA1 CPA2 CPA5 CPA6 CPB1 CPB2 CPD CPE CPM CPN1
CPO CPQ CPXM1 CPXM2 CPZ DNPEP DPEP1 DPEP2 ENPEP FOLH1 LAP3 LTA4H LVRN MATCAP1 METAP1 METAP1D METAP2 MMP16 NAALAD2 NPEPPS PEPD PRCP PREP RNPEP RNPEPL1
TRHDE VASH1 VASH2 XPNPEP1 XPNPEP2 XPNPEP3

Identifier: GO:0008235
Parent terms: is a metallopeptidase activity; is a exopeptidase activity
Child terms with annotated genes: metallocarboxypeptidase activity (28); metalloaminopeptidase activity (21); metallodipeptidase activity (8)
